GO term: transferase activity, transferring one-carbon groups
Species: Saccharomyces cerevisiae S288C
Database: Gene Ontology annotations
Description: Catalysis of the transfer of a one-carbon group from one compound (donor) to another (acceptor).
Identifier: GO:0016741
Parent terms: is a transferase activity
Child terms with annotated genes: methyltransferase activity (92); hydroxymethyl-, formyl- and related transferase activity (8); carboxyl- or carbamoyltransferase activity (3)
Aspect: molecular function
Evidence codes: IEA electronic annotation

Genes annotated directly (1):
- CDC21 (thymidylate synthase): enables, IEA

Further genes annotated to more specific terms (102):
TRM9, HSL7, TRM44, NNT1, EFM4, CHO2, SET5, ECM31, RKM3, CTM1, TRM2, MET1, SHM1, MTQ1, RKM1, TRM8, SDC1, TRM1, NCL1, MGT1, YKL162C, ACC1, SPP1, SHG1, TRM112,
OPI3, MRM2, YMR209C, GCV1, HPM1, SET6, SWD2, COQ5, MTQ2, COQ3, TRM7, TYW3, ARG3, YNL092W, NOP2, TRM11, TMT1, SET2, YMR265C, TRM3, PPM1, BMT6, ADE16, SWD1, ERG6,
BMT2, ADE8, FMT1, BRE2, RSM22, DPH5, IME4, RKM4, EFM6, SWD3, TRM12, PPM2, SPB1, UPA2, GCD10, EFM5, SET1, TRM10, TGS1, ABP140, RCM1, ADE17, TRM5, EFM1, TAE1,
SAM4, NOP1, UPA1, MHT1, BMT5, RKM5, BUD23, RKM2, STE14, TRM13, HMT1, MRM1, EFM3, RRP8, GCD14, MET6, RMT2, CRG1, OMS1, SFM1, EFM2, EMG1, SHM2, URA2, ABD1,
DIM1, DOT1
